Organism: Rattus norvegicus
Source: Gene Ontology annotations
Aspect: molecular function
Evidence codes: IEA electronic annotation; ISO sequence orthology; ISS sequence or structural similarity

Genes annotated directly (1):
- Slc18b1 (solute carrier family 18 member B1): enables, ISS; IEA; ISO

GO term: polyamine:proton antiporter activity
Enables the transfer of a solute or solutes from one side of a membrane to the other according to the reaction: H+(out) + polyamine(in) = H+(in) + polyamine(out).
Identifier: GO:0015312
Synonyms: polyamine:hydrogen antiporter activity
Parent terms: is a proton transmembrane transporter activity; is a polyamine transmembrane transporter activity; is a antiporter activity
